Gene list: Malaria
Species: Homo sapiens
Database: Enrichr library Rare Diseases GeneRIF Gene Lists
Set type: genes associated with a disease
Resource: https://www.ncbi.nlm.nih.gov/gene/about-generif

Genes (72):
- KLF1 (KLF transcription factor 1)
- ZBTB7A (zinc finger and BTB domain containing 7A)
- TFRC (transferrin receptor)
- G6PD (glucose-6-phosphate dehydrogenase)
- IRAK4 (interleukin 1 receptor associated kinase 4)
- SNX5 (sorting nexin 5)
- NCR3 (natural cytotoxicity triggering receptor 3)
- IL17A (interleukin 17A)
- PPIB (peptidylprolyl isomerase B)
- GUCY2C (guanylate cyclase 2C)
- PIP4K2A (phosphatidylinositol-5-phosphate 4-kinase type 2 alpha)
- SLC40A1 (solute carrier family 40 member 1)
- TLR9 (toll like receptor 9)
- PDCD1 (programmed cell death 1)
- FCGR2A (Fc gamma receptor IIa)
- TNF (tumor necrosis factor)
- CTLA4 (cytotoxic T-lymphocyte associated protein 4)
- CTNNB1 (catenin beta 1)
- GYPB (glycophorin B (MNS blood group))
- ANGPT2 (angiopoietin 2)
- GYPA (glycophorin A (MNS blood group))
- FCGRT (Fc gamma receptor and transporter)
- C1QBP (complement C1q binding protein)
- FCGR3A (Fc gamma receptor IIIa)
- NFE2L2 (NFE2 like bZIP transcription factor 2)
- LILRB1 (leukocyte immunoglobulin like receptor B1)
- PKLR (pyruvate kinase L/R)
- FCGR2C (Fc gamma receptor IIc (gene/pseudogene))
- ATP2B4 (ATPase plasma membrane Ca2+ transporting 4)
- SLCO1B1 (solute carrier organic anion transporter family member 1B1)
- PCSK9 (proprotein convertase subtilisin/kexin type 9)
- IL10 (interleukin 10)
- GLRX (glutaredoxin)
- SLCO2B1 (solute carrier organic anion transporter family member 2B1)
- TLR6 (toll like receptor 6)
- SLC2A1 (solute carrier family 2 member 1)
- SF3B1 (splicing factor 3b subunit 1)
- SLC4A1 (solute carrier family 4 member 1 (Diego blood group))
- F2 (coagulation factor II, thrombin)
- IL15 (interleukin 15)
- TLR1 (toll like receptor 1)
- CD55 (CD55 molecule (Cromer blood group))
- ABCB1 (ATP binding cassette subfamily B member 1)
- BSG (basigin (Ok blood group))
- MIR451A (microRNA 451a)
- IGF1 (insulin like growth factor 1)
- IL23R (interleukin 23 receptor)
- LEPR (leptin receptor)
- HMOX1 (heme oxygenase 1)
- CD68 (CD68 molecule)
- TREM1 (triggering receptor expressed on myeloid cells 1)
- EPO (erythropoietin)
- PDCD1LG2 (programmed cell death 1 ligand 2)
- ICAM1 (intercellular adhesion molecule 1)
- PRKAA1 (protein kinase AMP-activated catalytic subunit alpha 1)
- CD40LG (CD40 ligand)
- TLR2 (toll like receptor 2)
- SERPING1 (serpin family G member 1)
- PROCR (protein C receptor)
- SHMT1 (serine hydroxymethyltransferase 1)
- AGTR1 (angiotensin II receptor type 1)
- LAIR1 (leukocyte associated immunoglobulin like receptor 1)
- SLCO1A2 (solute carrier organic anion transporter family member 1A2)
- ADAM17 (ADAM metallopeptidase domain 17)
- ACKR1 (atypical chemokine receptor 1 (Duffy blood group))
- HAVCR2 (hepatitis A virus cellular receptor 2)
- SQSTM1 (sequestosome 1)
- PRF1 (perforin 1)
- IFNG (interferon gamma)
- SEC14L1 (SEC14 like lipid binding 1)
- AGO2 (argonaute RISC catalytic component 2)
- FCGR3B (Fc gamma receptor IIIb)
